BL8979 (PKD2)
Homo sapiens, Harmonizome dataset NURSA Protein Complexes

Set type: protein complex
Association: protein-protein complex associations by identification of protein in complex recovered using IP-MS
Measurement: protein complex by immuno-precipitation followed by mass spectrometry

Genes (58):
HNRNPK BTBD10 HSPA8 DLAT HSPA5 ZNF318 MT1E HSPA1A DDB1 DDX39A MYL6 GTF2I PRKDC S100A7 OBSCN LMNA HSPB1 HSP90AB1 MAD1L1 H4C1 NUMA1 ACTB HSPA1L NUCLEOLIN DCD
DPYSL2 CCAR2 KCTD20 SHROOM3 HSP90AA1 DDX5 GPATCH4 TOP2A KCTD10 FLNA RBBP4 PCBP1 PTBP1 TUBB H2BC13 TUBB4B FHL3 PCMT1 TOP2B TRIM21 POLDIP3 RPL7 AHNAK DLST MOS
DSP TMPO C4A RPS4Y1 TRIP13 TUBA1C XRCC6 EEF1A1
